Disease: Stage IV Lung Cancer AJCC v6
Species: Homo sapiens
Database: DisGeNET, all sources
UMLS: C2981352
Class: Neoplastic Process

Score below 0.1, mostly text-mined (7):
CDH1, CTLA4, EGFR, ERBB2, IL2RA, ISG20, CD274
